Factor: PRDM4 (PR/SET domain 4)
Species: Homo sapiens
Database: GTRD 20.06
Method: at least one ChIP-seq meta-cluster of the factor in the promoter, -1000 to +100 bp from the transcription start site

Bound genes (689):
AAAS, ABCB6, ABCF2, AC005229.4, AC008507.2, AC018553.2, AC018638.7, AC018653.3, AC021016.3, AC022509.4, AC084211.1, AC090952.2, AC092171.4, AC096536.2, AC105389.1, AC113398.2, AC124067.1, ACOX1, ACSF3, ACTB, ADAM22, ADAMTS9, ADM5, ADRA1D, AGTRAP,
AIG1, AK2, AKAP13, AL008721.2, AL049648.1, AL121578.3, AL133346.1, AL136115.1, AL136295.2, AL138899.1, AL158151.3, AL161937.1, AL359915.1, AL512791.1, AL591845.1, AL592431.1, ALDH1A2, ALPK1, AMBN, AMOTL2, ANAPC13, ANKRA2, ANKRD10, ANKRD23, ANKRD24,
ANKRD40, AP000821.1, AP001372.1, AP001970.1, AP002907.1, AP3B1, ARHGAP15, ARHGAP24, ARHGAP31-AS1, ARHGAP32, ARHGAP40, ARID1A, ARID2, ARL2BP, ASTE1, ATAD2, ATAD3A, ATAD5, ATP13A2, ATP5F1D, ATXN1, AVPI1, AZIN2, B4GALT6, BACH2,
BBS5, BBS9, BBX, BHLHE40, BISPR, BMERB1, BMPR1A, BRWD1, BST2, BTN2A1, BTN2A2, BX323046.1, BYSL, C10orf67, C11orf65, C19orf47, C22orf31, C4orf46, C5AR1, CABLES1, CALCOCO1, CALHM2, CAPN12, CAPZA2, CARD8,
CARD8-AS1, CASTOR3P, CCBE1, CCDC102A, CCDC159, CCDC192, CCDC85C, CCNE2, CCNG1, CCNG2, CCNI, CCP110, CCPG1, CCR10, CCT6B, CD101-AS1, CD59, CD99P1, CDC42EP3, CDC42EP4, CDK1, CDKN2AIP, CDKN2C, CEBPG, CEP63,
CHKB, CIRBP, CLCN3, CLSTN3, CLTC, CLYBL-AS2, CMIP, CNRIP1, CNTNAP1, COL4A5, COL4A6, COL6A1, CREM, CRIP3, CRYBG3, CT75, CTDSP1, CTDSP2, CTTNBP2, CUL1, CXXC4-AS1, CYP27C1, CYP4V2, DBNDD1, DCAF6,
DCAF8-DT, DCP1A, DCP2, DDHD2, DDX3P2, DDX3X, DHRS12, DIPK1B, DLC1, DMRTA2, DMXL1, DNAJB6, DSE, DTNA, DUSP6, DVL3, DYRK2, E2F5, E2F7, ECE1, ECM1, EDRF1-DT, EFEMP1, EFHC1, EFHD2,
EFNA4, EFNA4-EFNA3, EFNA5, ELF1, EMC9, EMP1, ENC1, ENSG00000156273, ENSG00000176124, ENSG00000205414, ENSG00000219993, ENSG00000223734, ENSG00000226580, ENSG00000228015, ENSG00000228043, ENSG00000228430, ENSG00000228485, ENSG00000228667, ENSG00000229672, ENSG00000230658, ENSG00000231856, ENSG00000233705, ENSG00000234323, ENSG00000234699, ENSG00000236643,
ENSG00000237021, ENSG00000237864, ENSG00000240875, ENSG00000241146, ENSG00000241456, ENSG00000242242, ENSG00000244627, ENSG00000245552, ENSG00000249112, ENSG00000249776, ENSG00000250299, ENSG00000251131, ENSG00000251569, ENSG00000253269, ENSG00000253552, ENSG00000254929, ENSG00000255568, ENSG00000256155, ENSG00000258325, ENSG00000258957, ENSG00000260493, ENSG00000260498, ENSG00000262691, ENSG00000264538, ENSG00000265888,
ENSG00000266824, ENSG00000267422, ENSG00000270607, ENSG00000272657, ENSG00000272894, ENSG00000273015, ENSG00000275372, ENSG00000278863, ENSG00000279322, ENSG00000280265, ENSG00000280394, ENSG00000281348, ENSG00000281808, EOLA1, EOLA1-DT, EPB41, EPCIP-AS1, EPPK1, ERAP1, ERN1, ETFDH, ETV2, ETV5, EVA1B, EXD2,
EXOSC3, EXTL3, EYA1, FALEC, FAM120AOS, FARP1, FAT3, FBLN1, FBRS, FBXO15, FERMT2, FERRY3, FHL1, FKBP7, FLJ13224, FLJ38576, FNDC3A, FOXB2, FOXP1, FRMD4B, FSBP, FZD1, FZD2, GALNTL5, GAS1,
GAS1RR, GBA1, GET4, GFRA3, GLI3, GLIS1, GNAL, GNG12-AS1, GNG5, GPC5-AS1, GPC6, GRAMD4, GRWD1, GSE1, GTSE1, GTSE1-DT, GUSBP1, H2BC18, H2BC5, H3C10, HBP1, HDAC1, HES1, HES4, HEY2,
HINT3, HJV, HMGA2, HMMR, HNRNPH1, HNRNPU, HOXA-AS3, HOXA10, HOXA3, HOXA9, HOXB-AS3, HOXB3, HOXB9, HOXC4, HSP90AB1, HSPB1, HSPD1, HSPE1, HSPE1-MOB4, IER2, IFI6, IFIT1, IFT140, IGF2BP3, IGFL4,
IGHMBP2, INSM1, IRX3, ISG15, ISLR2, ITFG2-AS1, ITGB5, ITSN1, JARID2, JCAD, KBTBD2, KCND1, KCNJ2, KCNJ2-AS1, KCNK1, KCNN4, KDM4B, KDSR, KIAA0319, KIFAP3, KIFC2, KLF13, KLHDC9, KLHL7, KMT2B,
KMT2D, KRABD4, KRT18P12, KSR1, LAMB1, LAMP1, LARP4, LIG1, LIMA1, LIMK1, LINC00933, LINC01231, LINC01275, LINC01780, LINC02387, LINC02615, LMLN, LOC100506235, LOC105369167, LOC105372703, LOC105373496, LOC107984643, LOC124900285, LOC124903629, LOC124903852,
LOC124904154, LOC646012, LRR1, LRRC37B, LSR, LTBP4, MAD2L1BP, MAFK, MAPK14, MAPK4, MAPK8IP2, MAPKAPK3, MARCHF5, MASCRNA, MCC, MDM2, MECOM, MED18, MED20, Metazoa_SRP, MFN1, MFSD1, MFSD11, MFSD12, MGC16275,
MIIP, MIR1273C, MIR1538, MIR378H, MIR4638, MIR5188, MIR551A, MIR6076, MIR6089, MIR615, MIR7845, MLLT3, MNS1, MNT, MOB1A, MPP7, MROH8, MRPL21, MRPS18C, MRPS6, MSANTD2, MSANTD2-AS1, MSANTD3, MSRB1, MTCH2,
MTF2, MTFR1, MTHFR, MTRFR, MTUS1, MVB12A, MXI1, MYBL1, MYL12A, N4BP2, NAV2, NAV2-AS4, NBPF19, NCAM1, NCAM1-AS2, NDEL1, NDUFB10, NDUFS7, NEAT1, NECTIN3, NEDD4L, NEK11, NEURL1, NFAT5, NFE2L2,
NFIB, NFKBIZ, NKX3-2, NOLC1, NPAS3, NR2F1-AS1, NR4A2, NRSN2, NRSN2-AS1, NUDCD2, NUP98, PAXBP1, PCGF2, PCNX4, PDGFB, PDLIM3, PDZRN3, PER3, PGAM1P5, PGAP2, PGAP4, PGGT1B, PGM1, PHF2, PHF20,
PHF21A, PIERCE2, PIK3IP1, PIM2, PIP5KL1, PITX2, PJA2, PLD3, PNPLA7, POFUT3, POLD2, POLDIP3, PPAN, PPAN-P2RY11, PPP2R5C, PPP2R5E, PRAF2, PRECSIT, PRKD3, PRSS16, PSD3, PSMG2, PSMG3, PSMG3-AS1, PSTK,
PTCH1, PTK6, PTPN12, PTPN13, PTPRD, PTPRD-AS1, PTPRM, PYROXD1, QKI, RAB33B, RAD51AP1, RANBP9, RAVER2, RBL1, RBM39, RBPJ, RCC1, RDX, RFTN1, RHBDF2, RIMS3, RMC1, RN7SL446P, RNF122, RNF44,
RNU6-1039P, RNU6-920P, RNVU1-7, ROBO1, RPL22P3, RPL23AP71, RPL27A, RPL41, RPN2, RPS17P6, RPS29, RPSA, S100A11, SAFB2, SAP30, SAP30-DT, SATB1, SCML2, SDE2, SEC31A, SELENOK, SEMA6A, SERTAD4, SET, SIX4,
SKIDA1, SLC11A2, SLC16A11, SLC1A3, SLC22A31, SLC25A53, SLC33A2, SLC35G2, SLC41A2, SLC5A3, SLFN5, SLIT2, SMAD1, SMCO2, SMG6, SMG8, SNHG7, SNIP1, SNORA17A, SNORA17B, SORT1, SOX12, SPACA6, SPATA1, SPIRE1,
SPRYD4, SQLE, SQLE-DT, SRSF2, SRSF3, SSBP1, SSBP2, STAG3L3, STAT1, STAT4-AS1, STRN3, STX18, STX18-AS1, STX2, SUB1, SULF2, SULT2B1, SUMF2, SUPT16H, SYNCRIP, SYNE1, TAFAZZIN, TAGLN2, TBC1D9, TBL1X,
TCF3, TEN1, TEN1-CDK3, TENM4, TEX264, TFAP2A, TFAP4, TGFBR3, TGIF1, TIMM21, TJP3, TLE6, TMEM107, TMEM123, TMEM123-DT, TMEM245, TMEM248, TMEM260, TMEM62, TMEM72, TMEM94, TMOD1, TNRC18, TNRC6B, TOP3B,
TP53I11, TRAIP, TRDMT1, TRIM32, TRIM41, TRIP6, TRPC4AP, TRPS1, TSC22D4, TSHZ2, TSPAN11, TSSK3, TTC39C, TTC39C-AS1, TTF2, TTI2, TTYH2, TUB, TXNDC12, UBB, UBC, UBE2D3, UBE2N, UBE2Q1, UBE2Q2P1,
UBE4B, UBXN7-AS1, USP13, USP44, VILL, VIM, VIM-AS1, VLDLR-AS1, VMP1, VWDE, WBP4, WDR62, WDR70, WEE2-AS1, WFDC21P, WNK3, YIF1B, YWHAZ, Z82244.2, ZBED3, ZBED3-AS1, ZBTB17, ZBTB38, ZDHHC24, ZEB2,
ZEB2-AS1, ZFP36L1, ZFTRAF1, ZMIZ1, ZNF335, ZNF33B, ZNF394, ZNF423, ZNF503, ZNF503-AS2, ZNF573, ZNF608, ZNF652, ZNF827
